negative regulation of bleb assembly
Mus musculus, Gene Ontology annotations

Any process that stops, prevents or reduces the frequency, rate or extent of bleb assembly.

Identifier: GO:1904171
Synonyms: down regulation of bleb assembly; down regulation of cell blebbing; down-regulation of bleb assembly; down-regulation of cell blebbing; downregulation of bleb assembly; downregulation of cell blebbing
Parent terms: is a negative regulation of plasma membrane bounded cell projection assembly; is a regulation of bleb assembly
Regulates: negatively regulates bleb assembly
Aspect: biological process
Evidence codes: IEA electronic annotation; ISO sequence orthology

Genes annotated directly (1):
- Actr3 (ARP3 actin-related protein 3): involved in, ISO; IEA
